pancreatitis
Homo sapiens, Harmonizome dataset GeneRIF Biological Term Annotations

Inflammation of the pancreas.. INFLAMMATION of the PANCREAS. Pancreatitis is classified as acute unless there are computed tomographic or endoscopic retrograde cholangiopancreatographic findings of CHRONIC PANCREATITIS (International Symposium on Acute Pancreatitis, Atlanta, 1992). The two most common forms of acute pancreatitis are ALCOHOLIC PANCREATITIS and gallstone pancreatitis. (Experimental Factor Ontology, EFO_0000278)

Set type: biological term
Association: gene-biological term associations from literature-supported statements describing functions of genes
Measurement: association by literature curation

Genes (181):
IL1B SPINK1 TLR2 KRT18 TNFSF10 IFNG PRSS1 TREM1 CXCL10 GSTP1 PTGS2 CHI3L1 CD14 AZGP1 PTX3 MYO9B PNLIP TIMP1 CRP PROS1 SPP1 GGT1 NRAS TNFSF12 GAS6
COMT CCR8 MTHFR EDN1 PRSS3 S100A8 RELA CEL ELANE ALDH2 SAA1 BRAF CMKLR1 GCG TRPV1 THPO PNLIPRP2 S100A9 LIPC FPR2 DEFB1 IL10 S100A12 CYP1A1 MPO
PPY LAMP2 MUC7 LTF SELE NPTX2 SELP CD4 APOC3 EDNRA GDF15 CA2 CTSB ADIPOQ GPR32 AHSG TLR4 IL2RA ENG HGF IL24 HSPA1B CLDN2 ANGPT2 CFTR
NFKB1 CHGA KCNA3 ZEB2 CCL2 APOE PROC SOD2 LPL CCL20 TNFRSF1A HSF1 LCN2 CRISP3 MGP SHH TNF KRAS TAC1 AGER FABP1 TIMP2 UGT1A7 PRSS2 YWHAQ
CXCL8 TNFRSF9 AVP MMP9 CTRC IL6 CASR IL33R VEGFA CTLA4 HMOX1 ICAM1 MUC1 ATP8B1 ST8SIA4 CALCA RHOA HMGB1 TNFRSF10B HLA-DRB1 GP2 HAMP MMP1 CX3CL1 GSTM1
TNFRSF10C MBL2 TF CYP2E1 EGF ACE CCL1 MMP3 REG1A HSPE1 CPA1 ABCF1 MASP2 NOS2 TNFSF13B PPP3CA ADCYAP1 DEFB104A CDKN2A TGFB1 F3 MIF ICOS HLA-DQA1 ITGB2
IL18 IGHE CDX2 HSPB1 LTA MMP2 HLA-DQB1 APOC2 A2M CXCR3 GSTT1 CD38 TPST2 TNFRSF10A KRT8 GCH1 SERPINA1 AMY2A ADH1B MME APOA5 PON1 TNFRSF10D SOD1 PDGFB
RETN FABP4 TGFA ADAMTS13 LEP CD44
